Signature: Bladder_Nicholson04_20genes_Loss
Species: Homo sapiens
Database: GeneSigDB
Description: Table 2b Gene expression lost with increasing metastatic potential found with Affymetrix HG-U133A GeneChip array analysis of progressively more lung metastatic human bladder cancer cell lines
Tissue: Bladder
Study organism: Human
Platform: affy_U133A
Source paper: PMID 15520187, Table2b1

Genes (19):
- ANGPTL4 (angiopoietin like 4)
- FGFR3 (fibroblast growth factor receptor 3)
- GJA1 (gap junction protein alpha 1)
- ID4 (inhibitor of DNA binding 4)
- IL18 (interleukin 18)
- JUP (junction plakoglobin)
- LIPC (lipase C, hepatic type)
- NCOA3 (nuclear receptor coactivator 3)
- NNMT (nicotinamide N-methyltransferase)
- NR2F1 (nuclear receptor subfamily 2 group F member 1)
- PDGFC (platelet derived growth factor C)
- PLCB4 (phospholipase C beta 4)
- PRKACB (protein kinase cAMP-activated catalytic subunit beta)
- PRSS23 (serine protease 23)
- RGS2 (regulator of G protein signaling 2)
- SEMA3C (semaphorin 3C)
- SH3BP4 (SH3 domain binding protein 4)
- TNFAIP6 (TNF alpha induced protein 6)
- UPP1 (uridine phosphorylase 1)
